Organism: Caenorhabditis elegans
Source: Alliance of Genome Resources disease annotations
Evidence codes: IEA electronic annotation

Associated genes (1):
- set-11 (SET domain-containing protein): implicated via orthology, IEA based on EHMT1 (Hsa), G9a (Dme)

Disease: Kleefstra syndrome 1
A Kleefstra syndrome that is characterized by severe mental retardation, hypotonia, microcephaly, epileptic seizures, flat face with hypertelorism, synophrys, anteverted nares, everted lower lip, carp mouth with macroglossia, and heart defects and that has material basis in a microdeletion in the chromosome region 9q34.3 or by a point mutation in the EHMT1 gene located in that region.
Identifier: DOID:0060352
Synonyms: 9q34.3 deletion syndrome; 9q34.3 microdeletion syndrome; 9q34 deletion syndrome; 9q subtelomeric deletion syndrome; 9q- syndrome; chromosome 9q34.3 deletion syndrome
Parent terms: is a autosomal dominant disease; is a chromosomal deletion syndrome; is a Kleefstra syndrome
